Organism: Xenopus laevis
Source: Gene Ontology annotations
Aspect: biological process
Evidence codes: IEA electronic annotation

Genes annotated directly (1):
- adat2.L (adenosine deaminase, tRNA-specific 2 L homeolog): acts upstream of or within, IEA

GO term: tRNA wobble adenosine to inosine editing
The process in which an adenosine at position 34 of a tRNA is post-transcriptionally converted to inosine. The wobble nucleoside of the tRNA sequence  (position 34) corresponds to the first position of the anticodon.
Identifier: GO:0002100
Parent terms: is a tRNA wobble base modification; is a adenosine to inosine editing
